# positive regulation of cell differentiation

Organism: Arabidopsis thaliana
Source: Gene Ontology annotations
Aspect: biological process
Evidence codes: IDA direct assay; IGI genetic interaction; IMP mutant phenotype

Any process that activates or increases the frequency, rate or extent of cell differentiation.

Genes annotated directly (5):
- CLE16 (CLAVATA3/ESR-RELATED 16): involved in, IGI with CLE17 PMID:35519820
- CLE17 (CLAVATA3/ESR-RELATED 17): involved in, IGI with CLE16 PMID:35519820
- FMA (basic helix-loop-helix (bHLH) DNA-binding superfamily protein): acts upstream of or within, IMP PMID:17088607
- HB-8 (homeobox-leucine zipper protein ATHB-8): acts upstream of or within, IMP PMID:11402194
- MYB36 (myb domain protein 36): involved in, IDA PMID:26371322

Further genes annotated to more specific terms (11):
- SMB (NAC (No Apical Meristem) domain transcriptional regulator superfamily protein)
- CGR3 (uncharacterized protein)
- CPC (Homeodomain-like superfamily protein)
- SAL1 (SAL1 phosphatase-like protein)
- WRKY13 (WRKY DNA-binding protein 13)
- AT3G49720 (uncharacterized protein)
- AT1G79620 (Leucine-rich repeat protein kinase family protein)
- SPI (BEACH-DOMAIN HOMOLOG A1)
- NRAMP2 (NRAMP metal ion transporter 2)
- LUG (transcriptional corepressor LEUNIG)
- SUB (Leucine-rich repeat protein kinase family protein)

Identifier: GO:0045597
Synonyms: up regulation of cell differentiation; up-regulation of cell differentiation; upregulation of cell differentiation
Parent terms: is a regulation of cell differentiation; is a positive regulation of cellular process; is a positive regulation of developmental process
Regulates: positively regulates cell differentiation
Child terms with annotated genes: positive regulation of cell fate commitment (3); positive regulation of cell development (7); positive regulation of plant epidermal cell differentiation (2); positive regulation of sclerenchyma cell differentiation (1)
